GO term: regulation of transcription by RNA polymerase II
Species: Candida albicans SC5314
Database: Gene Ontology annotations
Description: Any process that modulates the frequency, rate or extent of transcription mediated by RNA polymerase II.
Identifier: GO:0006357
Synonyms: regulation of transcription from Pol II promoter; regulation of transcription from RNA polymerase II promoter
Parent terms: is a regulation of DNA-templated transcription
Regulates: regulates transcription by RNA polymerase II
Child terms with annotated genes: negative regulation of transcription by RNA polymerase II (47); carbon catabolite regulation of transcription from RNA polymerase II promoter (6); positive regulation of transcription by RNA polymerase II (136); regulation of transcription initiation by RNA polymerase II (6); regulation of ribosomal protein gene transcription by RNA polymerase II (4)
Aspect: biological process
Evidence codes: IBA biological aspect of ancestor; IDA direct assay; IEA electronic annotation; IGI genetic interaction; IMP mutant phenotype; ISA sequence alignment; ISS sequence or structural similarity

Genes annotated directly (66):
- CAS5 (Cas5p): acts upstream of or within, IMP PMID:28894103; IMP PMID:22359502; IMP PMID:16552442; IGI with CGD:CAL0000716 PMID:16552442
- MET4 (Met4p): acts upstream of or within, IMP PMID:22359502 | involved in, IBA
- ZCF8 (Zcf8p): acts upstream of or within, IMP PMID:22359502 | involved in, IBA
- CRZ2 (Crz2p): acts upstream of or within, IMP PMID:22359502
- REP1 (Rep1p): acts upstream of or within, IMP PMID:27694804
- TRY6 (Try6p): acts upstream of or within, IMP PMID:22359502
- ADA2 (chromatin-binding transcription regulator): acts upstream of or within, IMP PMID:22359502; IMP PMID:16552442; IGI with CGD:CAL0003780 PMID:16552442 | involved in, IBA
- EFH1 (KilA-N domain-containing transcriptional regulator EFH1): acts upstream of or within, IGI with CGD:CAL0000906 PMID:15218092
- SUC1 (transcription factor): acts upstream of or within, IMP PMID:22359502
- EFG1 (KilA-N domain-containing central transcriptional regulator EFG1): acts upstream of or within, IGI with CGD:CAL0005369 PMID:15218092; IMP PMID:22265407; IMP PMID:11595734
- ESA1 (NuA4 histone acetyltransferase complex catalytic subunit): acts upstream of or within, IMP PMID:23355007 | involved in, IBA
- ARG81 (Arg81p): acts upstream of or within, IMP PMID:22359502
- ROB1 (Zn(II)2Cys6 transcription factor ROB1): acts upstream of or within, IMP PMID:22265407
- ZCF39 (Zcf39p): acts upstream of or within, IMP PMID:22359502
- MRR2 (Mrr2p): acts upstream of or within, IMP PMID:23844834; IMP PMID:22359502 | involved in, IBA
- ZFU2 (Zfu2p): acts upstream of or within, IMP PMID:22359502 | involved in, IBA
- NGS1 (Ngs1p): acts upstream of or within, IMP PMID:27694804 | involved in, IBA
- ZCF31 (Zcf31p): acts upstream of or within, IMP PMID:22359502
- TAF14 (TATA-binding protein-associated factor): acts upstream of or within, IMP PMID:22359502 | involved in, IBA
- FKH2 (forkhead family transcription factor): acts upstream of or within, IMP PMID:12455696 | involved in, IBA
- HAP42 (Hap42p): acts upstream of or within, IMP PMID:28122000
- BCR1 (transcription factor BCR1): acts upstream of or within, IMP PMID:22359502; IMP PMID:22265407 | involved in, IBA
- NCB2 (negative cofactor 2 transcription regulator complex subunit): acts upstream of or within, IDA PMID:28383050
- BRG1 (GATA-type transcription factor BRG1): acts upstream of or within, IMP PMID:22265407 | involved in, IBA
- RFG1 (HMG domain-containing transcriptional repressor): acts upstream of or within, IMP PMID:11259598
- RLM1 (Rlm1p): acts upstream of or within, IMP PMID:16552442
- NDT80 (transcription factor): acts upstream of or within, IMP PMID:22265407
- ZCF24 (Zcf24p): acts upstream of or within, IDA PMID:36545847
- TRY4 (Try4p): acts upstream of or within, IMP PMID:22359502
- TEC1 (transcription factor TEC1): acts upstream of or within, IMP PMID:22265407 | involved in, IBA
- HAP3 (Hap3p): acts upstream of or within, IMP PMID:28122000 | involved in, IBA
- RPN4 (stress-regulated transcription factor): acts upstream of or within, ISS PMID:15534694
- ZNC1 (Znc1p): acts upstream of or within, IMP PMID:22359502
- CSR1 (Csr1p): acts upstream of or within, IMP PMID:22359502 | involved in, IBA
- UGA33 (Uga33p): acts upstream of or within, IMP PMID:22359502 | involved in, IBA
- RPD3 (Rpd3p): acts upstream of or within, IMP PMID:11443097
- WAR1 (War1p): acts upstream of or within, IMP PMID:22359502
- LEU3 (leucine-responsive transcriptional regulator): acts upstream of or within, IMP PMID:22359502
- HAP41 (Hap41p): acts upstream of or within, IMP PMID:28122000
- IRF1: acts upstream of or within, IMP PMID:36004328
- RIM101 (alkaline-responsive transcriptional regulator): acts upstream of or within, IMP PMID:15554973; ISS PMID:12912891
- NOT3 (CCR4-NOT core subunit): acts upstream of or within, IMP PMID:22359502
- CBK1 (serine/threonine protein kinase): acts upstream of or within, IMP PMID:11889116
- GCN4 (amino acid starvation-responsive transcription factor): acts upstream of or within, IMP PMID:15701793
- DAL81 (Dal81p): acts upstream of or within, IMP PMID:22359502
- SNF5 (Snf5p): acts upstream of or within, IMP PMID:22359502 | involved in, IBA
- HDA1 (histone deacetylase): acts upstream of or within, IMP PMID:11443097
- MNL1 (Mnl1p): acts upstream of or within, IMP PMID:18653474
- FGR27 (Fgr27p): acts upstream of or within, IMP PMID:22359502
- CZF1 (Zn(II)2Cys6 transcription factor CZRF1): acts upstream of or within, IMP PMID:22359502
- ZCF28 (Zcf28p): acts upstream of or within, IMP PMID:22359502
- CPH2 (Cph2p): acts upstream of or within, IMP PMID:11595734
- HAP5 (Hap5p): acts upstream of or within, IMP PMID:18503007; IMP PMID:28122000 | involved in, IBA
- MIG1 (transcription factor): acts upstream of or within, IGI with SGD:S000003003 PMID:10629176
- SKO1 (Sko1p): acts upstream of or within, IMP PMID:20388546; IMP PMID:23773966 | involved in, IBA
- TRY5 (Try5p): acts upstream of or within, IMP PMID:22359502 | involved in, IBA
- TRY3 (Try3p): acts upstream of or within, IMP PMID:22359502
- CAP1 (DNA-binding transcription factor): acts upstream of or within, IMP PMID:16545688
- GCR3 (Gcr3p): acts upstream of or within, IGI with SGD:S000004732 PMID:10206191
- SFL2 (Sfl2p): acts upstream of or within, ISA PMID:20023067 | involved in, IBA
- HAP43 (Hap43p): acts upstream of or within, IMP PMID:18503007; IMP PMID:28122000
- HAP31 (Hap31p): acts upstream of or within, IMP PMID:28122000 | involved in, IBA
- TRY2 (Try2p): acts upstream of or within, IMP PMID:22359502
- TAC1 (Tac1p): acts upstream of or within, IMP PMID:17897373
- MCM1 (transcription factor): acts upstream of or within, ISS PMID:11443097
- FCR3 (Fcr3p): acts upstream of or within, IGI PMID:11561289; IMP PMID:22359502; ISS PMID:11561289

Genes annotated directly: acts upstream of or within, IEA (21):
- BUR2 (Bur2p)
- CAALFM_C101820CA (TFIIH complex kinase subunit)
- CAALFM_C104090CA (uncharacterized protein)
- CAALFM_C111690WA (uncharacterized protein)
- CAALFM_C402960WA (putative ubiquitin-protein ligase)
- GCN5 (histone acetyltransferase)
- GLN3 (nitrogen-responsive transcriptional regulator)
- GZF3 (Gzf3p)
- MED1 (Med1p)
- MED10 (mediator complex subunit)
- MED11 (Med11p)
- MED15 (Med15p)
- MED18 (Med18p)
- MED22 (Med22p)
- MED9 (Med9p)
- SNF2 (SWI/SNF catalytic subunit)
- SPT5 (transcription elongation factor)
- SRB8 (Srb8p)
- SRB9 (Srb9p)
- SSN8 (cyclin-dependent protein serine/threonine kinase regulator)
- SWI4 (SBF complex DNA-binding subunit)

Genes annotated directly: acts upstream of or within, IEA | involved in, IBA (11):
- MED7 (mediator complex subunit)
- MED19 (Med19p)
- MED4 (Med4p)
- MED20 (Med20p)
- SWI1 (Swi1p)
- MED17 (Med17p)
- CAALFM_C306350WA (mediator complex subunit)
- MED8 (Med8p)
- NGG1 (histone acetyltransferase)
- CAALFM_C306170CA (uncharacterized protein)
- MED14 (Med14p)

Genes annotated directly: involved in, IBA (61):
SPT7 CAALFM_CR02510WA HAP2 RFX1 SOH1 YOX1 SFL1 CRZ1 ZCF14 CAF16 GRF10 ACE2 CAALFM_C502780WA YAF9 CAALFM_C201490CA HCM1 EPL1 MET32 CAALFM_CR00750CA RHA1 OFI1 ZCF18 RVB2 EAF7 RSC9
CAALFM_C601220CA EAF3 RSC58 CTA8 IFH1 ARP4 PHO4 MED5 CAALFM_C602310WA OPI1 CAALFM_C307050WA CAALFM_C209880CA MET28 MED21 STP2 ZMS1 CAALFM_C702110WA TFB3 RCA1 SKN7 CAALFM_C202530WA RVB1 UPC2 SFH1 RTG3
CAALFM_C306150WA ARP9 ADR1 CAALFM_C205770WA NRG1 CAALFM_C303100CA ECM22 CAALFM_C304540CA PZF1 SPT20 SAS3

Further genes annotated to more specific terms (120):
AFT2 AHR1 ARO80 ASG1 ASH1 BAS1 CAALFM_C101300WA CAALFM_C107340WA CAALFM_C109110WA CAALFM_C201870CA CAALFM_C202120WA CAALFM_C204130WA CAALFM_C205640WA CAALFM_C205860CA CAALFM_C207370WA CAALFM_C301310WA CAALFM_C302260CA CAALFM_C400390WA CAALFM_C505150CA CAALFM_C602690CA CAALFM_C700070CA CAALFM_CR00430CA CAALFM_CR02430CA CAALFM_CR03510WA CAALFM_CR06780WA
CAT8 CDC5 CDC73 CGA1 CKA1 CKB2 CMK2 CPH1 CTA4 CTA7 CTF1 CTM1 CUP2 CUP9 CYR1 ESS1 FHL1 FLO8 FUN30 GAT1 GLE1 GPA2 GPX3 HAC1 HAL9
HIR3 HMO1 HMS1 HOT1 HRK1 HST3 HST7 INO2 INO4 ISW2 KIN28 LYS14 LYS142 LYS143 LYS144 MAC1 MBP1 MED16 MIG2 MRR1 MSS11 MTLA1 MTLALPHA2 PPR1 PUT3
RAD9 RFX2 RGT1 RON1 RPT4 RTG1 SFP1 SFU1 SHA3 SIN3 SNF1 SPT23 SSN3 SSN6 STB5 STH1 STP1 SWC4 SWI6 TBF1 TCC1 TFG1 TOR1 TPK2 TRA1
TSA1 TSA1B TUP1 TYE7 UGA3 WOR1 YBP1 YPK1 ZCF10 ZCF13 ZCF16 ZCF17 ZCF20 ZCF21 ZCF25 ZCF26 ZCF29 ZCF32 ZCF35 ZCF9
